GO term: regulation of ascospore formation
Species: Candida dubliniensis CD36
Database: Gene Ontology annotations
Description: Any process that modulates the frequency, rate or extent of ascospore formation. An example of this process is found in Saccharomyces cerevisiae.
Identifier: GO:0034307
Parent terms: is a regulation of cell cycle process; is a regulation of sexual sporulation resulting in formation of a cellular spore; is a regulation of cell development
Regulates: regulates ascospore formation
Child terms with annotated genes: positive regulation of ascospore formation (2); negative regulation of ascospore formation (2)
Aspect: biological process
Evidence codes: IEA electronic annotation

Genes annotated directly (1):
- HST7 (mitogen-activated protein kinase kinase): acts upstream of or within, IEA

Further genes annotated to more specific terms (4):
CD36_60210, CLB2, CLB4, YPT31
